plasminogen deficiency type I
Drosophila melanogaster, Alliance of Genome Resources disease annotations

A syndrome characterized by decreased serum plasminogen activity, decreased plasminogen antigen levels, and chronic mucosal pseudomembranous lesions typically manifesting as ligneous conjunctivitis that has material basis in homozygous or compound heterozygous mutation in PLG on chromosome 6q26.

Identifier: DOID:0111592
Synonyms: plasminogen deficiency, type 1
Parent terms: is a autosomal recessive disease; is a syndrome; is a conjunctivitis; is a Genetic Skin Diseases
Evidence codes: IEA electronic annotation

Associated genes (1):
- CG13744 (uncharacterized protein): implicated via orthology, IEA based on PLG (Hsa)
